BL7980 (UVRAG)
Homo sapiens, Harmonizome dataset NURSA Protein Complexes

Set type: protein complex
Association: protein-protein complex associations by identification of protein in complex recovered using IP-MS
Measurement: protein complex by immuno-precipitation followed by mass spectrometry

Genes (47):
SERBP1 TUBB2A HSPA8 MPRIP PSMB4 TUBA3E PIK3R4 GSTM3 NUMA1 CRBN HSPA2 LMNA HSPA1A HSPB1 TUBG1 NPM1 TUBGCP3 UBQLN1 TUBB4B ZMYND8 UBQLN4 ZNF592 POLDIP3 NEDD1 CBR1
HSPA5 RPL13 RPS4X DNAH5 GIT1 HSPA1B MAD1L1 TUBB6 RPL11 RBBP4 PKM UVRAG EEF1A1 RUBCN FHL3 BECN1 HSPA9 DDX17 MDM2 TUBB TUBA1C PIK3C3
